response to X-ray
Caenorhabditis elegans, Gene Ontology annotations

Any process that results in a change in state or activity of a cell or an organism (in terms of movement, secretion, enzyme production, gene expression, etc.) as a result of X-ray radiation. An X-ray is a form of electromagnetic radiation with a wavelength in the range of 10 nanometers to 100 picometers (corresponding to frequencies in the range 30 PHz to 3 EHz).

Identifier: GO:0010165
Synonyms: response to X-ray radiation stimulus
Parent terms: is a response to ionizing radiation
Aspect: biological process
Evidence codes: IGI genetic interaction; IMP mutant phenotype

Genes annotated directly (9):
- baf-1 (Barrier-to-autointegration factor 1): involved in, IGI with lem-3 PMID:22383942; IMP PMID:22383942
- clk-2 (Telomere length regulation protein clk-2): involved in, IMP PMID:7152245
- emr-1 (Emerin homolog 1): involved in, IMP PMID:22383942
- him-1 (Structural maintenance of chromosomes protein 1): involved in, IMP PMID:7152245
- him-6 (RecQ-like DNA helicase blm-1): involved in, IMP PMID:16181657
- lem-2 (LEM protein 2): involved in, IMP PMID:22383942
- lem-3 (Ankyrin repeat and LEM domain-containing protein 1 homolog): involved in, IGI with baf-1 PMID:22383942; IMP PMID:22383942; IMP PMID:7152245
- smk-1 (Serine/threonine-protein phosphatase 4 regulatory subunit 3-like central domain-containing protein): involved in, IMP PMID:7152245
- umps-1 (Orotidine 5'-phosphate decarboxylase): involved in, IMP PMID:24262006; IMP PMID:7152245
